Usher syndrome type 3A
Homo sapiens, Alliance of Genome Resources disease annotations

An Usher syndrome type 3 that has material basis in homozygous or compound heterozygous mutation in the CLRN1 gene on chromosome 3q25.

Identifier: DOID:0110841
Synonyms: USH3A; Usher syndrome type IIIA
Parent terms: is a Usher syndrome type 3
Evidence codes: IAGP association of genotype and phenotype; IEA electronic annotation

Associated genes (1):
- CLRN1 (clarin 1): implicated via orthology, IEA based on Clrn1 (Mmu), clrn1 (Dre) | implicated, IAGP PMID:12145752; IAGP
